GO term: arginine metabolic process
Species: Xenopus laevis
Database: Gene Ontology annotations
Description: The chemical reactions and pathways involving arginine, 2-amino-5-(carbamimidamido)pentanoic acid.
Identifier: GO:0006525
Synonyms: arginine metabolism
Parent terms: is a amino acid metabolic process; is a carboxylic acid metabolic process
Child terms with annotated genes: L-arginine biosynthetic process (2)
Aspect: biological process
Evidence codes: IEA electronic annotation

Genes annotated directly (3):
- arg2.L (arginase 2 L homeolog): acts upstream of or within, IEA
- arg1.L (arginase 1 L homeolog): acts upstream of or within, IEA
- arg2.S (arginase 2 S homeolog): acts upstream of or within, IEA

Further genes annotated to more specific terms (2):
ass1.L, nags.L
